Gene set: PMC7027223-12920 2020 672 MOESM1 ESM.docx-3-UP-REGULATED 3
Species: Homo sapiens
Database: Enrichr library Rummagene signatures
Study: PMC7027223
Set type: gene sets mined from supplementary tables of open-access papers
Resource: https://rummagene.com/

Labelled up (29):
ARG1 BPI CD177 CEACAM1 CEACAM21 CEACAM5 CEACAM6 CEACAM7 CTSG DEFA5 ELANE HP HPR IL1R2 LCN2 LTF MMP8 MPO OLFM4 PGLYRP1 PSG1 PSG3 PSG4 PSG6 PSG7
PSG8 PSG9 RETN ZDHHC19
